# PMC4792926-ncomms10810-s2.xlsx-list4 shPHF20 Down Genes-Gene

Organism: Homo sapiens
Source: Enrichr library Rummagene signatures
Set type: gene sets mined from supplementary tables of open-access papers
Resource: https://rummagene.com/

Labelled down (1051):
A4GALT, ABCC2, ABCD1, ACAP3, ACOT4, ACP6, ACSL1, ACYP1, ADAM12, ADAMTS12, ADAP1, ADAR, ADAT2, ADCY1, ADGRD1, ADRA2A, ADRB1, AEN, AFAP1L2, AFG1L, AGER, AGR2, AGR3, AKR1C1, AKR1C2,
AKR1C3, AKR1C4, AKR7A2, AKR7A3, AKR7L, ALDH3B2, ALDOC, ALKBH8, ALOX12, ALPK1, ALPK3, ALX4, AMER1, AMZ1, ANAPC11, ANKRD26, ANKRD27, ANKRD34A, ANKRD46, ANTXR1, ANXA6, ANXA9, AOC3, AOX1, APOE,
APOL6, ARF6, ARFGEF1, ARHGAP11A, ARHGEF28, ARL1, ARL14, ARL3, ARMCX1, ARMCX4, ARRB1, ARRDC4, ARSG, ARTN, ASCL1, ATAD3A, ATAD3B, ATAD3C, ATP11A, ATP5MC1, ATP8B2, ATR, ATRNL1, B2M, B3GNT3,
B4GALT1, B9D1, BAG1, BATF2, BAZ1B, BCAM, BCL3, BHLHE40, BHLHE41, BIRC3, BLK, BLVRB, BOK, BRIP1, BRWD3, BSN, BST2, BTC, BTF3L4, C1R, C4A, C4B, C4B_2, C5AR1, C5AR2,
C8orf44-SGK3, CA11, CA12, CA2, CACNG8, CALHM5, CALML5, CAMK2N1, CAMTA1, CASP4, CASP5, CASP8, CASTOR1, CBR3, CCDC159, CCDC57, CCDC85B, CCDC88C, CCDC89, CCL17, CCL18, CCL22, CCL3, CCL3L1, CCL3L3,
CCL5, CCN5, CCNA2, CCR1, CCR3, CD164, CD180, CD74, CDH1, CDH26, CDK18, CEBPA, CEBPB, CELF3, CELSR1, CELSR2, CENPF, CEP192, CEP57L1, CEP70, CFB, CGN, CH25H, CHDH, CHMP1A,
CHRM4, CIITA, CILP2, CISH, CKMT1A, CKMT1B, CLMP, CLTB, CMC2, CMPK2, CMTR1, CMYA5, CNTD1, CNTRL, COG5, COL27A1, COPS9, COX7A2L, CPED1, CRABP2, CREB5, CRKL, CRTAP, CSF1, CSF3R,
CSRNP1, CTRC, CTU1, CXCL10, CXCL11, CXCL12, CXCL16, CXXC5, CYP21A1P, CYP21A2, CYP2B6, CYP2J2, CYP4F11, CYP4F12, CYP4F2, CYP4F22, CYP4F3, CYREN, DAPK2, DDX60, DEGS2, DEPTOR, DHRS2, DHRS3, DHX33,
DHX58, DISP2, DKK1, DKKL1, DLG5, DNAJC22, DNMBP, DNPEP, DPH6, DPM2, DTX3L, DTX4, DUS2, DUS3L, DUSP5, DYNLRB1, DYNLT3, DYRK1A, DZIP1L, ECE1, EEIG1, EFHD1, EFNA1, EFNA3, EGR1,
EGR3, EHD1, EHD4, EIF2AK2, EIF2AK4, ELAC1, ELAPOR1, ELF1, ELF3, ELOVL2, EML4, EMP2, ENDOD1, ENTPD3, EPHA8, EPN3, EPOP, EPOR, EPS15L1, ERAP1, ERN1, ESPL1, ESPN, ESR1, ETV6,
EXOC4, EXOG, EXOSC5, F2RL1, FABP5, FABP5P3, FADS1, FAH, FAM120C, FAM167A, FAM174B, FAM227A, FAM89A, FAR1, FASN, FAT2, FBXL20, FBXO16, FBXO32, FBXO39, FCGR1A, FCGR1BP, FCMR, FCRLB, FGD1,
FGF2, FGFR1, FH, FHL2, FIGN, FJX1, FKBP14, FKBP7, FLT3LG, FMN1, FMR1, FOXC1, FOXF1, FOXN1, FOXO3, FOXO6, FOXP1, FPR2, FPR3, FRA10AC1, FRK, FRYL, FZD2, FZD4, GABBR2,
GALC, GALM, GALNT16, GARNL3, GART, GBP1, GBP2, GBP3, GCFC2, GCM1, GCSAM, GDF15, GEMIN4, GEMIN5, GFRA1, GIPR, GJB5, GLDC, GLI3, GLRX, GLUL, GMNN, GNB4, GNG5, GNG5B,
GP1BA, GPANK1, GPC6, GPHA2, GPR160, GPR173, GPR37L1, GPR61, GPR87, GRB10, GREB1, GRIK3, GSE1, GTPBP1, GXYLT2, H1-3, H1-4, H1-5, H2AC7, H3-3A, H3-5, H3C13, H3C14, H3C15, H4C1,
H4C11, H4C12, H4C13, H4C14, H4C15, H4C16, H4C2, H4C3, H4C4, H4C5, H4C6, H4C8, H4C9, HAUS1, HBS1L, HCAR1, HCAR2, HCAR3, HCFC1, HDAC7, HDDC2, HDHD5, HECTD4, HELZ2, HERC6,
HFE, HIBADH, HIPK2, HIVEP1, HLA-DMA, HLA-DQB1, HLA-DQB2, HLA-DRA, HLA-DRB1, HLA-DRB3, HLA-DRB4, HLA-DRB5, HLF, HMGB2, HNF4G, HNRNPR, HOXA6, HPDL, HPS1, HS3ST3A1, HSD11B2, HSH2D, HSPB8, IER2, IER5,
IFI27, IFI27L1, IFI27L2, IFI30, IFI35, IFI44, IFI44L, IFIH1, IFIT1, IFIT1B, IFIT2, IFIT3, IFITM2, IFITM3, IFNB1, IFNL1, IFNL2, IFNL3, IGDCC3, IGF2BP1, IGFBP4, IL15, IL17RB, IL20, IL27RA,
IMP4, INAVA, INHBB, INMT, INO80, INPP5F, INPP5J, INSIG1, INSYN1, IPCEF1, IQCN, IRAK2, IRAK4, IRF1, IRF2, IRF2BPL, IRF7, IRF8, ISG15, ISG20, ISYNA1, ITGA2, ITGAE, ITIH6, JAK2,
JMJD1C, JPH2, JPT1, JUNB, KAZN, KBTBD7, KCNC1, KCNF1, KCNK3, KCNK5, KCNK6, KCNN4, KCNV1, KCTD1, KCTD13, KCTD17, KICS2, KIF14, KIF6, KIFBP, KLF10, KLF4, KLHDC7B, KNOP1, KSR1,
KSR2, L3HYPDH, LAD1, LAG3, LAMP3, LCOR, LENG8, LETM1, LFNG, LGALS3, LGALS3BP, LGALS9, LGALS9B, LGALS9C, LIPA, LIPT2, LLGL2, LMNB2, LOXL2, LOXL4, LPCAT4, LRATD2, LRFN1, LRG1, LRRC10B,
LSM11, LSMEM2, LTB, LY6E, LYZL1, LYZL2, MAGEE1, MALSU1, MAMDC4, MAML3, MANF, MAPK13, MARS2, MAT1A, MBOAT1, MCHR1, MCM2, MEIS1, MEMO1, MEX3A, MGAT3, MGP, MGST2, MICAL2, MIS18BP1,
MKI67, MLKL, MLXIP, MMD, MOB3C, MON1B, MPI, MPIG6B, MPV17L, MR1, MRPS2, MRPS31, MRRF, MSI2, MSL2, MT1X, MT2A, MTA1, MTHFD1L, MTMR11, MUC16, MX1, MX2, MXD1, MXRA8,
MYBBP1A, MYBL1, MYORG, MYOZ1, N4BP1, NACAD, NALF2, NAMPT, NANS, NCCRP1, NCDN, NDC80, NDUFAF6, NDUFS7, NECTIN2, NEDD9, NEFH, NEUROG2, NFKBIA, NFKBIZ, NHERF1, NIPAL1, NKD1, NKRF, NKX3-1,
NLRC5, NMI, NMRK1, NOC3L, NOCT, NOL6, NPPC, NPR3, NPY1R, NR1D1, NR2F6, NR5A2, NRAS, NSUN5, NSUN5P2, NT5DC3, NUAK2, NUPR1, NUS1, NWD2, NXNL2, NXPH3, OAF, OAS1, OAS2,
OAS3, OASL, OCEL1, OGT, OPTN, OR10H1, OR10H2, OR10H5, OSTF1, OTUD1, OVOL2, P2RX2, P2RY2, PADI2, PADI3, PAGR1, PAICS, PAK1IP1, PALM3, PARD6B, PARP10, PARP12, PARP14, PARP9, PASK,
PATL2, PAX5, PBX2, PBX4, PCDHA10, PCDHA11, PCDHAC2, PCDHB11, PCDHB12, PCDHB13, PCDHB7, PCDHB8, PCDHGA5, PCDHGA6, PCDHGA7, PCDHGB2, PCDHGB8P, PCDHGC3, PCNX2, PCYOX1L, PDCD7, PDE7B, PDPR, PDZK1, PDZK1P1,
PELI1, PEX12, PEX3, PFKFB2, PFKM, PGM2L1, PGR, PHAF1, PHLDA1, PHLDB1, PIF1, PIK3AP1, PIM1, PISD, PKDCC, PLAAT3, PLAG1, PLCH1, PLCH2, PLEKHA4, PLEKHH1, PLIN5, PLK1, PLPPR5, PLSCR1,
PLVAP, PLXNA2, PLXNA4, PMAIP1, PML, PNP, PNPO, PNPT1, POLQ, POLR1H, POM121, POM121B, POM121C, POU3F1, PPAN, PPAN-P2RY11, PPARGC1B, PPM1E, PPM1K, PPP1R14D, PPP1R15A, PPP1R3B, PPP2R1B, PRDM16, PRDM5,
PREX1, PRIM1, PRKAA2, PRKD2, PRPF40B, PRR15, PRR15L, PRRG4, PRRT1, PRSS12, PRSS22, PRSS23, PRTG, PRXL2A, PSD2, PSMB10, PSMB7, PSMB8, PSMB9, PSME1, PSME2, PSRC1, PSTPIP2, PTGES, PTGS1,
PTPRE, PTPRG, PTTG1, PTTG2, PTTG3P, PYROXD2, QKI, QPRT, QSER1, QSOX2, RAB25, RAB29, RAB36, RAET1E, RAET1G, RAET1L, RAMP3, RAPGEFL1, RARG, RASA1, RASGRP1, RASL11A, RBBP8, RBM24, RBM43,
RBP3, REC8, RELL1, RESF1, RET, REX1BD, RGS2, RHOD, RILP, RMI2, RNF103, RNF213, RNF223, RNF26, RNF31, RNF43, RORC, RPRD1B, RPS6KA3, RPS6KB1, RRP15, RRP9, RRS1, RSAD2, RTN4RL1,
RTP4, RUMY1, RUMY2, RUMY3, RUMY4, RWDD2B, S100A1, S100A16, S100A9, SACK1D, SACK1E, SALL2, SAMD12, SAMD15, SAMD9L, SAMHD1, SAPCD1, SBNO2, SCAMP1, SCARB1, SCD, SCGB3A2, SCNN1B, SCNN1G, SCPEP1,
SCUBE3, SDC4, SDHD, SELL, SEMA3B, SEMA3G, SEMA4B, SEMA6A, SERTAD1, SERTAD4, SGK1, SGK3, SH3YL1, SHC4, SHFL, SHISA5, SHLD3, SHPRH, SHROOM2, SIAH2, SIGLEC15, SIX1, SIX2, SIX4, SKIL,
SLC10A1, SLC15A3, SLC16A13, SLC16A3, SLC16A7, SLC17A5, SLC1A5, SLC22A5, SLC24A1, SLC25A12, SLC25A25, SLC25A28, SLC25A35, SLC26A1, SLC28A3, SLC2A1, SLC2A12, SLC2A14, SLC2A3, SLC30A1, SLC34A2, SLC35D4, SLC37A1, SLC37A2, SLC38A1,
SLC47A1, SLC47A2, SLC5A5, SLC6A14, SLC6A9, SLC7A5, SLC8A2, SLC9A1, SLCO4C1, SLITRK6, SLPI, SLX4IP, SMAD7, SMCO3, SMG1, SMIM13, SMIM45, SMPD3, SMS, SMURF1, SNX24, SOBP, SOCS1, SOD2, SOX3,
SP100, SP110, SP4, SPACA4, SPNS2, SPOCK1, SPRY2, SPRY4, SPSB1, SQLE, SRPRA, SSC5D, ST6GALNAC2, ST7, ST8SIA6, STAT1, STAT2, STAT6, STC2, STING1, SULT2B1, SUSD2, SVOP, SYNDIG1, SYT1,
SYT12, TAF4, TAP1, TAP2, TAPBP, TARS1, TAS1R3, TBC1D1, TBC1D31, TBCE, TBXAS1, TDRD7, TENM4, TENT5C, TEX15, TEX2, TFCP2L1, TFF1, TGFB1, TH, THEMIS2, THNSL1, THRSP, THSD4, TIAM1,
TIMM23, TIMM23B, TINCR, TIPARP, TMC7, TMC8, TMED5, TMEM140, TMEM144, TMEM160, TMEM164, TMEM201, TMEM205, TMEM26, TMEM268, TMEM62, TMEM63A, TMEM64, TMEM97, TMPRSS13, TNF, TNFAIP2, TNFAIP3, TNFRSF13C, TNNI1,
TNS1, TOP2A, TPBG, TPD52L1, TPGS1, TRANK1, TRIM14, TRIM15, TRIM2, TRIM25, TRIM56, TRIM67, TRIM69, TRIM9, TROAP, TSC22D3, TSPAN1, TSPAN15, TSTD2, TTC34, TTF2, TTLL7, TTPA, TUBA3C, TUBA3D,
TXNIP, TYMP, UBA7, UBE2C, UBE2J2, UBE2L6, UNC119, UNC93B1, UNK, UPK3A, UROS, USP18, USP40, USP41P, USP49, USP51, UTP20, VANGL2, VASN, VEGFA, VMA22, VSIG10L, VWA1, VWF, VXN,
WDR12, WDR36, WHRN, WNK1, WNT3A, WNT7B, WSB1, WWC1, XAF1, XBP1, XK, XTBD1, ZBTB12, ZBTB39, ZC3H6, ZC3HAV1, ZCCHC2, ZDHHC22, ZDHHC23, ZDHHC3, ZFP36L2, ZG16, ZG16B, ZIC5, ZNF117,
ZNF239, ZNF296, ZNF444, ZNF462, ZNF490, ZNF595, ZNF618, ZNF703, ZNF708, ZNF710, ZNF716, ZNF718, ZNF726, ZNF728, ZNF732, ZNF746, ZNF750, ZNF775, ZNF880, ZNF90, ZSCAN12, ZSCAN5A, ZSCAN5B, ZSCAN5C, ZSCAN5DP,
ZSWIM5

Study: PMC4792926
